Organism: Homo sapiens
Source: Harmonizome dataset GO Biological Process Annotations 2025
Set type: biological process
Association: gene-biological process associations from curated gene annotations
Measurement: association by literature curation

Genes (8):
SLC7A9, SLC3A2, SLC1A1, CTNS, SLC7A11, SLC7A5, SLC1A4, SLC43A2

Gene set: sulfur amino acid transport
The directed movement of amino acids containing sulfur (cystine, methionine and their derivatives) into, out of or within a cell, or between cells, by means of some agent such as a transporter or pore. (Gene Ontology, GO_0000101)
Link: http://amigo.geneontology.org/amigo/term/GO:0000101
